Organism: Mus musculus
Source: singleCellBase
Tissue: Mini-intestine

Markers, PMID 32939089 (2):
Clu, Msln

Cell type: Stem cells, Mini-intestine
Subtypes: Revival stem cells
Papers: Homeostatic mini-intestines through scaffold-guided organoid morphogenesis
